Organism: Homo sapiens
Source: Harmonizome dataset GO Molecular Function Annotations 2023
Set type: molecular function
Association: gene-molecular function associations from curated gene annotations
Measurement: association by literature curation

Genes (9):
CREBBP, EP300, NAA10, NAA11, NAA20, NAA30, NAA50, NAA60, NAA80

Gene list: peptide N-acetyltransferase activity
Catalysis of the acetylation of an amino acid residue of a peptide or protein, according to the reaction: acetyl-CoA + peptide = CoA + N-acetylpeptide. (Gene Ontology, GO_0034212)
Link: http://amigo.geneontology.org/amigo/term/GO:0034212
